acrocallosal syndrome
Rattus norvegicus, Alliance of Genome Resources disease annotations

A syndrome that is an autosomal recessive disorder, which is characterized by corpus callosum agenesis, polydactyly, multiple dysmorphic features, motor and mental retardation.

Identifier: DOID:9250
Synonyms: ACLS; acrocallosal syndromes; acrocallosal syndrome, Schinzel type; hallux duplication, postaxial polydactyly, and absence of corpus callosum; Schinzel acrocallosal syndrome; Schinzel syndrome 1
Parent terms: is a digenic disease; is a syndrome; is a Agenesis of Corpus Callosum
Evidence codes: IEA electronic annotation

Associated genes (1):
- Kif7 (kinesin family member 7): implicated via orthology, IEA based on KIF7 (Hsa), Kif7 (Mmu)
